Organism: Xenopus tropicalis
Source: Gene Ontology annotations
Aspect: biological process
Evidence codes: IBA biological aspect of ancestor; IEA electronic annotation; ISS sequence or structural similarity

Genes annotated directly (1):
- vcp (valosin containing protein): acts upstream of or within, ISS

Genes annotated directly: acts upstream of or within, IEA (5):
map1lc3c, atg5, vps25, vps37b, pik3r4

Genes annotated directly: involved in, IBA (9):
ei24, nbr1, rab3gap2, vps13a, vps13c, vps13d, vps41, vti1a, vti1b

Further genes annotated to more specific terms (78):
atg10, ufc1, atg13, atg2b, lix1, ufm1, nipsnap3a, rubcnl, becn1, gabarapl1, atg3, bnip3, gabarapl2, retreg3, atg4b, wdr45, atg7, nsfl1c, atg4a, ufl1, emc6, vps39, uba5, stbd1, atg9a,
elapor1, atg4d, tex264, atg4c, nipsnap1, retreg1, lamp2, atp13a2, ubxn2b, ulk3, tp53inp1, sting1, lix1l, atp2a2, gabarap, snx30, atg101, snx7, mfsd8, snx14, acbd5, stx12, ubxn2a, ambra1, rb1cc1,
wipi1, atg14, wdfy3, lrba, map1lc3b, tecpr1, afg2b, atg16l1, epg5, atg2a, rab33a, LOC100496229, spart, rab33b, atg16l2, pik3c3, ulk1, atg9b, map1lc3a, sqstm1, ulk2, tp53inp2, stk35, atg12, nipsnap2,
wipi2, wdr45b, tmem41b

GO term: macroautophagy
The autophagic process that proceeds via the formation of an autophagosome.
Identifier: GO:0016236
Parent terms: is a autophagy
Child terms with annotated genes: mitophagy (32); pexophagy (10); ribophagy (1); aggrephagy (7); nucleophagy (24); reticulophagy (20); glycophagy (10); lipophagy (1); autophagosome-lysosome fusion (2); autophagosome-endosome fusion (1); autophagosome maturation (20); autophagosome organization (52)
